Organism: Saccharomyces cerevisiae S288C
Source: Saccharomyces Genome Database phenotype annotations

Genes whose perturbation gives this phenotype (1):
- CDC28 (cyclin-dependent serine/threonine-protein kinase CDC28): conditional, homozygous diploid, cells enlarged and elongated PMID:2190433

Further genes annotated to more specific terms (5):
- HRD3 (ubiquitin ligase complex subunit HRD3)
- MSH1 (mismatch repair ATPase MSH1)
- NDE1 (NADH-ubiquinone reductase (H(+)-translocating) NDE1)
- PSO2 (DNA cross-link repair protein PSO2)
- TUP1 (chromatin-silencing transcriptional regulator TUP1)

Phenotype: mitochondrial rho- mutation frequency: decreased
The frequency with rho- (rho minus) mutations occur, In this process, all of the mitochondrial genome except for a relatively short segment is lost. The retained segment is amplified and reiterated in a circular genome that is roughly the size of the wild-type genome.
Child terms with annotated genes: mitochondrial rho- mutation frequency: decreased (ethidium bromide) (4); mitochondrial rho- mutation frequency: decreased (3-(ethoxycarbonyl)psoralen) (1)
